Organism: Homo sapiens
Source: DSigDB
Evidence: ChEMBL activity

Targets (1):
- PRKCA (protein kinase C alpha)

Compound: 22255-22-7
